# RNA catabolic process

Organism: Homo sapiens
Source: Harmonizome dataset GO Biological Process Annotations 2023
Set type: biological process
Association: gene-biological process associations from curated gene annotations
Measurement: association by literature curation

The chemical reactions and pathways resulting in the breakdown of RNA, ribonucleic acid, one of the two main type of nucleic acid, consisting of a long, unbranched macromolecule formed from ribonucleotides joined in 3',5'-phosphodiester linkage. (Gene Ontology, GO_0006401)

Genes (58):
AGO3 AGO4 CNOT10 DCP2 DIS3 DIS3L DIS3L2 DNA2 DXO ERN1 EXOSC1 EXOSC10 EXOSC2 EXOSC3 EXOSC4 EXOSC5 EXOSC6 EXOSC7 EXOSC8 EXOSC9 FEN1 HNRNPD HSPA1A HSPA1B ISG20
LSM2 LSM5 LSM6 METTL16 METTL3 MTREX NANOS2 NCBP1 NUDT12 NUDT16 NUDT16L1 PABPC4 PNPT1 PPP1R8 RIDA RNASE2 RNASE3 RNASE6 RNASEH1 RNASEH2A RNASEH2B RNASEH2C RNASET2 RNH1 SIDT2
SLFN14 SND1 SUPV3L1 XRN2 YTHDF2 ZFP36 ZFP36L2 ZPR1

Link: http://amigo.geneontology.org/amigo/term/GO_0006401
